# endoribonuclease activity, cleaving siRNA-paired mRNA

Organism: Canis lupus familiaris
Source: Gene Ontology annotations
Aspect: molecular function
Evidence codes: IEA electronic annotation

Catalysis of the endonucleolytic cleavage of the mRNA in a double-stranded RNA molecule formed by the base pairing of an mRNA with an siRNA, yielding 5'-phosphomonoesters.

Genes annotated directly (1):
- AGO2 (argonaute RISC catalytic component 2): enables, IEA

Identifier: GO:0070551
Parent terms: is a RNA endonuclease activity producing 5'-phosphomonoesters, hydrolytic mechanism
